Organism: Homo sapiens
Source: Gene Ontology annotations
Aspect: biological process
Evidence codes: IBA biological aspect of ancestor; IDA direct assay; IEA electronic annotation; IMP mutant phenotype; ISS sequence or structural similarity

Genes annotated directly (16):
- ATP1B2 (ATPase Na+/K+ transporting subunit beta 2): involved in, IEA; ISS (negatively regulates glial cell migration; occurs in glial cell) PMID:12887597
- CDH11 (cadherin 11): involved in, IMP PMID:33811546
- CORO1A (coronin 1A): involved in, IMP PMID:17442961
- EPHB1 (EPH receptor B1): involved in, IDA PMID:9430661; IEA
- FAT2 (FAT atypical cadherin 2): involved in, IDA PMID:29053796
- ITGA2 (integrin subunit alpha 2): involved in, IMP (part of embryonic stem cell) PMID:19933311
- ITGA5 (integrin subunit alpha 5): involved in, IMP (part of embryonic stem cell) PMID:19933311; IEA
- ITGA6 (integrin subunit alpha 6): involved in, IMP (part of embryonic stem cell) PMID:19933311
- ITGAV (integrin subunit alpha V): involved in, IMP (part of embryonic stem cell; has input ITGB3) PMID:19933311; IEA
- ITGB1 (integrin subunit beta 1): involved in, IMP (part of embryonic stem cell) PMID:19933311; IMP (occurs in trabecular meshwork cell; occurs in fibroblast of dermis) PMID:19940135
- ITGB3 (integrin subunit beta 3): involved in, IMP (part of embryonic stem cell; has input ITGAV) PMID:19933311
- PRKX (protein kinase cAMP-dependent X-linked catalytic subunit): involved in, IMP PMID:16491121
- SMAD6 (SMAD family member 6): involved in, IMP PMID:16491121
- SORBS1 (sorbin and SH3 domain containing 1): involved in, IBA
- SORBS3 (sorbin and SH3 domain containing 3): involved in, IBA
- VWF (von Willebrand factor): involved in, IDA PMID:9079671; IBA; IEA

Genes annotated directly: involved in, IEA (4):
- EPHB3 (EPH receptor B3)
- FN1 (fibronectin 1)
- ITGA8 (integrin subunit alpha 8)
- TEK (TEK receptor tyrosine kinase)

Further genes annotated to more specific terms (143):
- OTOA (otoancorin)
- PXN (paxillin)
- TNN (tenascin N)
- FERMT2 (FERM domain containing kindlin 2)
- DEFB118 (defensin beta 118)
- ITGAE (integrin subunit alpha E)
- ADAMTS13 (ADAM metallopeptidase with thrombospondin type 1 motif 13)
- ECM2 (extracellular matrix protein 2)
- HOXD3 (homeobox D3)
- PEAK1 (pseudopodium enriched atypical kinase 1)
- MUC4 (mucin 4, cell surface associated)
- ACTN1 (actinin alpha 1)
- TECTA (tectorin alpha)
- L1CAM
- ITGAX (integrin subunit alpha X)
- ARHGEF7 (Rho guanine nucleotide exchange factor 7)
- NID2 (nidogen 2)
- LAMB4 (laminin subunit beta 4)
- ITGB6 (integrin subunit beta 6)
- PTPRK (protein tyrosine phosphatase receptor type K)
- RSU1 (Ras suppressor protein 1)
- EFNA1 (ephrin A1)
- ILK (integrin linked kinase)
- COL17A1 (collagen type XVII alpha 1 chain)
- ITGB8 (integrin subunit beta 8)
- ITGA1 (integrin subunit alpha 1)
- THSD1 (thrombospondin type 1 domain containing 1)
- PARVA (parvin alpha)
- ITGA9 (integrin subunit alpha 9)
- FREM3 (FRAS1 related extracellular matrix 3)
- PPFIA1 (PPFI scaffold protein A1)
- SRC (SRC proto-oncogene, non-receptor tyrosine kinase)
- ITGB1BP1 (integrin subunit beta 1 binding protein 1)
- TIAM1 (TIAM Rac1 associated GEF 1)
- COL13A1 (collagen type XIII alpha 1 chain)
- LAMB3 (laminin subunit beta 3)
- RAC1 (Rac family small GTPase 1)
- CORO2B (coronin 2B)
- ITGA11 (integrin subunit alpha 11)
- KIF14 (kinesin family member 14)
- ITGA2B (integrin subunit alpha 2b)
- THBS3 (thrombospondin 3)
- ADAMTS12 (ADAM metallopeptidase with thrombospondin type 1 motif 12)
- FERMT1 (FERM domain containing kindlin 1)
- EPDR1 (ependymin related 1)
- ADAM15 (ADAM metallopeptidase domain 15)
- LAMA5 (laminin subunit alpha 5)
- CCL21 (C-C motif chemokine ligand 21)
- MADCAM1
- CD96 (CD96 molecule)
- PARVB (parvin beta)
- EMILIN1 (elastin microfibril interfacer 1)
- DAG1 (dystroglycan 1)
- CD63 (CD63 molecule)
- SIGLEC1 (sialic acid binding Ig like lectin 1)
- MKLN1 (muskelin 1)
- ACTN2 (actinin alpha 2)
- VAMP3 (vesicle associated membrane protein 3)
- TRIP6 (thyroid hormone receptor interactor 6)
- ITGB7 (integrin subunit beta 7)
- TAOK2 (TAO kinase 2)
- ITGBL1 (integrin subunit beta like 1)
- LAMC1 (laminin subunit gamma 1)
- ADAM9 (ADAM metallopeptidase domain 9)
- RCC2 (regulator of chromosome condensation 2)
- SRGAP2 (SLIT-ROBO Rho GTPase activating protein 2)
- MSLNL (mesothelin like)
- FERMT3 (FERM domain containing kindlin 3)
- PIK3R1 (phosphoinositide-3-kinase regulatory subunit 1)
- NPNT (nephronectin)
- LAMB2 (laminin subunit beta 2)
- EMP2 (epithelial membrane protein 2)
- FGG (fibrinogen gamma chain)
- MEGF11 (multiple EGF like domains 11)
- LYVE1 (lymphatic vessel endothelial hyaluronan receptor 1)
- NID1 (nidogen 1)
- RHOD (ras homolog family member D)
- SGCE (sarcoglycan epsilon)
- TNS1 (tensin 1)
- NTN4 (netrin 4)
- HPSE (heparanase)
- PARVG (parvin gamma)
- COL3A1 (collagen type III alpha 1 chain)
- WHAMM (WASP homolog associated with actin, golgi membranes and microtubules)
- BCAM
- STRCP1 (stereocilin pseudogene 1)
- RHOA (ras homolog family member A)
- ITGB5 (integrin subunit beta 5)
- ITGAM (integrin subunit alpha M)
- FER (FER tyrosine kinase)
- RADIL (Rap associating with DIL domain)
- PKD1 (polycystin 1, transient receptor potential channel interacting)
- ITGA3 (integrin subunit alpha 3)
- DLC1 (DLC1 Rho GTPase activating protein)
- ITGA10 (integrin subunit alpha 10)
- PIP5K1A (phosphatidylinositol-4-phosphate 5-kinase type 1 alpha)
- CD34 (CD34 molecule)
- VTN (vitronectin)
- ITGA4 (integrin subunit alpha 4)
- LAMC3 (laminin subunit gamma 3)
- CD44 (CD44 molecule (IN blood group))
- SNED1 (sushi, nidogen and EGF like domains 1)
- ITGB2 (integrin subunit beta 2)
- ITGAL (integrin subunit alpha L)
- POPDC1 (popeye domain cAMP effector 1)
- FREM2 (FRAS1 related extracellular matrix 2)
- MSLN (mesothelin)
- ADAMTS9 (ADAM metallopeptidase with thrombospondin type 1 motif 9)
- TMEM8B (transmembrane protein 8B)
- TYRO3 (TYRO3 protein tyrosine kinase)
- FGB (fibrinogen beta chain)
- THY1 (Thy-1 cell surface antigen)
- FBLN5 (fibulin 5)
- VWA2 (von Willebrand factor A domain containing 2)
- ITGA7 (integrin subunit alpha 7)
- NTN5 (netrin 5)
- ANTXR1
- PPFIA2 (PPFI scaffold protein A2)
- CTTN (cortactin)
- SRCIN1 (SRC kinase signaling inhibitor 1)
- ACTN3 (actinin alpha 3)
- VCAM1
- TESK2 (testis associated actin remodelling kinase 2)
- PLAUR (plasminogen activator, urokinase receptor)
- SVEP1 (sushi, von Willebrand factor type A, EGF and pentraxin domain containing 1)
- DDR1 (discoidin domain receptor tyrosine kinase 1)
- LIMS1 (LIM zinc finger domain containing 1)
- VCL (vinculin)
- TSC1 (TSC complex subunit 1)
- EPHA1 (EPH receptor A1)
- ANGPTL3 (angiopoietin like 3)
- FGA (fibrinogen alpha chain)
- ZYX (zyxin)
- FREM1 (FRAS1 related extracellular matrix 1)
- FRAS1 (Fraser extracellular matrix complex subunit 1)
- TSPAN11 (tetraspanin 11)
- ITGB4 (integrin subunit beta 4)
- RAB1A (RAB1A, member RAS oncogene family)
- LAMB1 (laminin subunit beta 1)
- BCR (BCR activator of RhoGEF and GTPase)
- STRC (stereocilin)
- MICALL2 (MICAL like 2)
- ITGAD (integrin subunit alpha D)

GO term: cell-substrate adhesion
The attachment of a cell to the underlying substrate via adhesion molecules.
Identifier: GO:0031589
Parent terms: is a cell adhesion
Child terms with annotated genes: cell-matrix adhesion (125); substrate adhesion-dependent cell spreading (42)
